aster defective early emb
Caenorhabditis elegans, WormBase phenotype annotations

Early embryos exhibit defects in the array of microtubules emanating from a spindle pole that do not connect to kinetochores.

Identifier: WBPhenotype:0001110
Parent terms: is a early embryonic lethal; is a spindle aster variant
Child terms with annotated genes: aster AB defective early emb (1); P1 aster defective early emb (10); mitotic spindle asters defective early emb (5)

Genes whose perturbation gives this phenotype (12):
- gpr-1 (G-protein regulator 1): (RNAi) WBPaper00005878
- gpr-2 (G-protein regulator 2): (RNAi) WBPaper00005878
- tac-1 (Transforming acid coiled-coil-containing protein 1): (RNAi) WBPaper00006059
- par-5 (14-3-3 domain-containing protein;14-3-3-like protein 1): (allele) WB:WBVar00088026
- txdc-9 (Thioredoxin domain-containing protein 9): (RNAi) WBPaper00006406
- sur-6 (Serine/threonine-protein phosphatase 2A regulatory subunit sur-6): (RNAi) WBPaper00004811
- cyk-3 (Ubiquitin carboxyl-terminal hydrolase cyk-3): (RNAi) WBPaper00004933
- air-2 (Aurora/IPL1-related protein kinase 2): (RNAi) WBPaper00003320
- nxt-1 (NTF2-related export protein): (RNAi) WBPaper00004811
- goa-1 (Guanine nucleotide-binding protein G(o) subunit alpha): (RNAi) WBPaper00005878
- lin-5 (Spindle apparatus protein lin-5): (RNAi) WBPaper00005878
- gpa-16 (Guanine nucleotide-binding protein alpha-16 subunit): (RNAi) WBPaper00005878

Further genes annotated to more specific terms (13):
air-1, aspm-1, zyg-11, rack-1, K07C11.11, let-99, cyp-31A2, ruvb-2, cye-1, cyb-3, npp-1, dcn-1, rsa-1
